# autosomal recessive nonsyndromic deafness 28

Organism: Mus musculus
Source: Alliance of Genome Resources disease annotations
Evidence codes: IEA electronic annotation; TAS traceable author statement

An autosomal recessive nonsyndromic deafness that is characterized by prelingual onset with severe to profound, stable hearing loss and has material basis in mutation in the TRIOBP gene on chromosome 22q13.

Associated genes (1):
- Triobp (TRIO and F-actin binding protein): implicated, TAS (Triobp<tm1Tbf>) PMID:20510926 | implicated via orthology, IEA based on TRIOBP (Hsa)

Identifier: DOID:0110486
Synonyms: autosomal recessive deafness 28; autosomal recessive nonsyndromic hearing loss 28; DFNB28; TRIOBP-related condition; TRIOBP-related disorders
Parent terms: is a autosomal recessive nonsyndromic deafness
